Organism: Mus musculus
Source: miEAA, GO Annotations indirect mature

microRNAs (11):
- mmu-miR-144-3p
- mmu-miR-17-5p
- mmu-miR-223-3p
- mmu-miR-26a-5p
- mmu-miR-301b-3p
- mmu-miR-33-3p
- mmu-miR-33-5p
- mmu-miR-340-5p
- mmu-miR-425-5p
- mmu-miR-758-3p
- mmu-miR-9-5p

microRNA set: apolipoprotein A-I receptor activity (GO:0034188)
